# protein lipoylation

Organism: Caenorhabditis elegans
Source: Gene Ontology annotations
Aspect: biological process
Evidence codes: IEA electronic annotation

The lipoylation of peptidyl-lysine to form peptidyl-N6-lipoyl-L-lysine.

Genes annotated directly (3):
- lias-1 (Lipoyl synthase, mitochondrial): involved in, IEA
- lipt-1 (BPL/LPL catalytic domain-containing protein): involved in, IEA
- lpl-1 (Octanoyl-): involved in, IEA

Identifier: GO:0009249
Synonyms: peptidyl-lysine lipoylation; protein-lipoic acid cofactor linkage
Parent terms: is a peptidyl-lysine modification; is a protein maturation
